Organism: Mus musculus
Source: miEAA, GO Annotations indirect mature

microRNAs (6):
- mmu-let-7b-5p
- mmu-miR-15a-5p
- mmu-miR-24-3p
- mmu-miR-324-3p
- mmu-miR-362-5p
- mmu-miR-758-3p

microRNA set: tubulin deacetylation (GO:0090042)
